Connochaetes gnou: curated Gene Ontology annotations
Source: UniProt-GOA
Evidence codes: ISS sequence or structural similarity

mitochondrial inner membrane (cellular component, GO:0005743)
- MT-CYB (Cytochrome b): located in, ISS
